rDNA heterochromatin
Bos taurus, Gene Ontology annotations

A region of heterochromatin located at the rDNA repeats in a chromosome.

Identifier: GO:0033553
Synonyms: ribosomal DNA heterochromatin
Parent terms: is a heterochromatin
Aspect: cellular component
Evidence codes: IBA biological aspect of ancestor; IEA electronic annotation

Genes annotated directly (4):
- RRP8 (ribosomal RNA processing 8): located in, IEA
- NOP53 (NOP53 ribosome biogenesis factor): colocalizes with, IEA
- SUV39H1 (SUV39H1 histone lysine methyltransferase): located in, IEA
- SIRT1 (sirtuin 1): is active in, IBA | located in, IEA
